Set: bifonazole CTD 00001723
Species: Homo sapiens
Database: Enrichr library DSigDB
Set type: genes related to a drug: targets, kinase assay hits, perturbation signatures and literature links
Resource: http://tanlab.ucdenver.edu/DSigDB/DSigDBv1.0/

Genes (20):
AHR ALDH1A1 AR ATG4B BAZ2B CYP19A1 CYP3A4 CYP51A1 GMNN HSP90AA1 HSPB1 KDM4A LYPLA2 NPBWR1 NR1H4 NR3C1 PLA2G1B PPARD PPP1CA TDP1
